Phenotype: abnormal fetal derived definitive erythrocyte cell number
Species: Mus musculus
Database: Mouse Genome Informatics, Mammalian Phenotype annotations of single-gene genotypes
Description: anomaly in the number of a fetal liver derived enucleated erythrocytes, which mature in macrophage islands within the liver, enucleate, and then enter the bloodstream; these resemble adult erythrocytes in that they are small (3- to 6- times smaller than primitive erythrocytes) and produce adult hemoglobins
Identifier: MP:0011241
Synonyms: abnormal foetal derived definitive erythrocyte cell number
Parent terms: is a abnormal erythrocyte cell number; is a abnormal fetal derived definitive erythrocyte morphology
Child terms with annotated genes: increased fetal derived definitive erythrocyte cell number (1); decreased fetal derived definitive erythrocyte cell number (6)

Genes whose perturbation gives this phenotype (2):
- Spi1 (Spi-1 proto-oncogene): Spi1<tm1Kast>/Spi1<tm1Kast> PMID:14739214
- Mir451a (microRNA 451a): Mir451a<tm1Eno>/Mir451a<tm1Eno> PMID:20679397

Further genes annotated to more specific terms (7):
Ccbe1, Ikzf1, Ing5, Ttc7, Mcm3, Cpeb4, Jarid2
